Organism: Schizosaccharomyces pombe
Source: PomBase single-locus phenotype annotations

Genes whose perturbation gives this phenotype (2):
- mrc1 (claspin): mrc1delta (deletion, gel electrophoresis) PMID:21518960
- rhp18 (postreplication repair E3 ubiquitin-protein ligase): rhp18delta (deletion, Other) PMID:28481910

Phenotype: normal rate of mitotic DNA replication elongation
A cellular process phenotype observed in the vegetative growth phase of the life cycle in which the rate, or speed, of DNA strand elongation involved in mitotic nuclear DNA replication is normal (i.e. indistinguishable from wild type).
Identifier: FYPO:0005108
Synonyms: normal rate of DNA replication elongation during mitotic cell cycle; normal rate of DNA strand elongation involved in mitotic DNA replication; normal rate of DNA strand elongation involved in nuclear cell cycle DNA replication; normal rate of mitotic DNA replication elongation during vegetative growth
Parent terms: is a normal metabolic process during vegetative growth
